Gene set: PMC3766266-1476-4598-12-70-S2.xlsx-DePreterMcArdleWilzén 24 Down-GeneID
Species: Homo sapiens
Database: Enrichr library Rummagene signatures
Study: PMC3766266
Set type: gene sets mined from supplementary tables of open-access papers
Resource: https://rummagene.com/

Labelled down (292):
ACACA, ACTL6B, ACVR1B, ACYP1, ADAM22, ADD2, ADSL, AHCY, ANP32A, ANP32CP, APBA2, ARNT2, ASPM, ATP8A1, AURKA, AUTS2, BASP1, BEND5, BIRC5, BPTF, BRD8, BUB1B, BUB3, CAMK2G, CBX1,
CCNA2, CCNB1, CCNB2, CCND1, CCT2, CCT3, CCT6A, CD24, CDC20, CDC7, CDK5R1, CDKN3, CENPF, CENPU, CERS6, CHGA, CIAPIN1, CKAP2, CKS1B, CKS2, CLASP2, CLGN, COIL, COPS3, CSE1L,
CSNK1E, CTPS1, CXADR, CXXC4, CYFIP2, DBH, DCX, DDX39A, DHX40, DLG5, DLGAP5, DNAJC9, DOCK4, DTL, DUT, DYNLT1, ELAVL4, ENAH, ENOX1, ESPL1, EVL, EXOSC8, EZH2, FAAP100, FAM163A,
FAM216A, FAM32A, FANCF, FECH, FEN1, FGF13, FNBP1L, FOXM1, FRAT1, FUBP1, GATA2, GATA3, GCH1, GDAP1L1, GINS1, GINS2, GMNN, GPX7, GSE1, GTF2IRD1, H2AZ1, HAND1, HARS2, HDAC2, HDGFL3,
HDHD5, HELZ, HIC2, HLTF, HMGB2, HMGB3, HMMR, HNRNPA3, HNRNPAB, IGSF3, IL7, ILF2, INA, IPO5, ISL1, ITGB3BP, JARID2, KANSL2, KCNB1, KCNQ2, KDM1A, KDM5B, KHDRBS1, KIF11, KIF15,
KIF18B, KIF20A, KIF2C, KLHL23, LIG1, LRRC49, LRRN3, MAB21L1, MAB21L2, MAD2L1, MAGI1, MAPK6, MARCKSL1, MCF2L, MCM2, MCM6, MCM7, MEIS1, MELK, MLH1, MRM2, MSANTD3-TMEFF1, MSH2, MSH6, MTMR4,
MTX2, MYCN, MYT1, NAA16, NASP, NBEA, NCOA6, NEMP1, NOL11, NOL4, NREP, NT5DC2, NUDT10, NUDT11, NUP107, NUP133, NUSAP1, OBI1, PAICS, PAIP1, PAK5, PARP2, PARP6, PAXIP1, PBK,
PCLAF, PCNA, PGD, PHIP, PHOX2A, PI4KA, PIMREG, PKIA, PLCL2, POLR1D, PPM1D, PRC1, PRIM1, PRKCB, PRKRA, PRPF31, PRPSAP2, PRRC2B, PSMB7, PTBP2, R3HDM1, RAB33A, RACGAP1, RAE1, RAPGEF6,
RFC3, RFC4, RFC5, RGS17, RGS5, RGS7, RIMBP2, RIMS3, RMI1, RNASEH2A, RNF144A, RNFT2, RRM2, RSBN1, RUNX1T1, S100PBP, SAE1, SALL2, SEPHS1, SGPL1, SINHCAF, SLC18A1, SMARCA4, SMARCC1, SMARCE1,
SMC1A, SMC4, SNRNP200, SNRPD1, SOBP, SOX11, SOX4, SPAG5, SPECC1L, SRPK1, SRSF6, SS18L1, STAC, STMN4, TAF5, TDG, TFDP1, TFDP3, TIA1, TLE4, TMEFF1, TMEM151B, TMOD1, TMPO, TOP2A,
TOP2B, TOPBP1, TPTEP2-CSNK1E, TPX2, TRIM2, TRIM24, TRIP13, TRMT5, TRRAP, TSPAN7, TTI1, TUBB, TUBB2B, TUBGCP2, TUBGCP4, TYMS, UBE2C, UBE3A, UBR7, VRK1, WASF1, WDR37, XRCC5, YPEL1, ZCCHC14,
ZFPM2, ZKSCAN7, ZMIZ1, ZNF146, ZNF248, ZNF266, ZNF292, ZNF318, ZNF423, ZNF561, ZNF562, ZNF606, ZNF629, ZNF804A, ZNF852, ZNHIT3, ZWINT
